autosomal dominant intellectual developmental disorder 23
Caenorhabditis elegans, Alliance of Genome Resources disease annotations

An autosomal dominant intellectual developmental disorder that has material basis in an autosomal dominant mutation of the SETD5 gene on chromosome 3p25.3.

Identifier: DOID:0070053
Synonyms: autosomal dominant mental retardation 23; autosomal dominant non-syndromic intellectual disability 23; CORNELIA DE LANGE-LIKE SYNDROME; INTELLECTUAL DISABILITY-FACIAL DYSMORPHISM SYNDROME DUE TO SETD5 HAPLOINSUFFICIENCY; MRD23
Parent terms: is a autosomal dominant intellectual developmental disorder
Evidence codes: IEA electronic annotation

Associated genes (2):
- set-9 (Histone-lysine N-methyltransferase set-9): implicated via orthology, IEA based on SETD5 (Hsa)
- set-28 (SET domain-containing protein): implicated via orthology, IEA based on SETD5 (Hsa)
